Organism: Homo sapiens
Source: Harmonizome dataset GeneRIF Biological Term Annotations
Set type: biological term
Association: gene-biological term associations from literature-supported statements describing functions of genes
Measurement: association by literature curation

Genes (240):
VSNL1, SRC, CNR1, IAPP, FGFR3, EBAG9, RELL1, AFP, NTRK2, TPM3, APOE, PDGFRA, CEBPA, ARHGAP24, ICAM3, RHOU, MYH7, HTT, IL4, TSHR, FLCN, PCSK1, MMP9, CDH1, KCNV2,
FGFR1, TYROBP, BDNF, DKK3, RELN, AQP1, KIDINS220, OXT, CNN1, ITGA2B, PRKCD, SLCO1B3, STARD7, TWNK, SLC4A1, CSPG4, PRND, STAG2, CD63, NF1, SMPD1, FAS, SLC15A1, SLC9A3, HNF4A,
PAK4, BAX, PRNP, FASN, SOCS1, GNRH1, ANXA4, CDC42, FOXP3, CNTNAP2, TNFRSF18, CTNND1, PAX9, CALR, WNT9A, TIMP1, NDRG2, DSP, DCX, SOCS3, TAFAZZIN, RET, ARHGAP26, MPP2, TNF,
PRKCE, CCND1, SERPINE1, GHRH, FES, EPPIN, F2R, GDPD2, SOD1, GATA6, PTPN5, RYR1, DLC1, PGR, FMNL3, TPD52, PTCH1, MME, TREM2, LAMA3, TGFB1, SGMS2, HSPB1, APLNR, SOX2,
IGFBP1, SLC9A2, GH1, MMP1, MMP7, ITGB4, MSX1, KRT17, GAB2, CYP17A1, KIR2DL4, ABCG2, EGR2, TIMP2, APLN, ARHGEF2, XIAP, JAZF1, CASP3, CNR2, GSN, MPV17, ITGAV, CXCL8, RAMP3,
ST6GAL1, CRTC1, MDM2, CDX2, MINK1, TOP2A, TXN, MPZ, S100B, AR, KRT13, CDKN2A, ITGB3, LMNA, SCN5A, WNT3A, RELL2, DOK7, ARHGDIA, CHGA, IGFBP7, HNF1A, MMP26, BRCA1, BCL6,
CAV1, SDC1, DNM1L, KIF5B, GZMK, BDKRB2, KRT18, SLC6A4, IL1RN, SLCO1B1, PPP1R1B, PHACTR3, AKT1, PRICKLE2, TPM2, ALDH1A3, AGER, GPR174, FBN1, CDH2, PGC, VEGFA, MMP2, DISC1, CADM1,
NEWENTRY, APC, CSF2, CD46, PTGS2, GATA4, NEUROG1, CSF3, EGFR, FGF3, LGALS3, HIF1A, LEP, SNCA, CRP, NPPB, C4B, PHF1, TP53, PLEC, GADD45G, ITPKA, NUDC, ENO2, FMNL2,
ABCC4, CAV3, RAC1, KRT4, PFN1, FGF2, JAK2, KLF4, BACE1, C1QBP, ELN, PML, MAP2, BIRC5, PSEN1, IGF1, LNPK, RELT, MAPT, PEX14, BCL2, TRPC3, TARDBP, NES, MET,
PAX2, ITGA6, GLUL, RUNX1, IL1B, BRAF, SH3GLB1, AQP4, RAPGEF4, P2RX1, MYCN, GAL, CDKN1A, APP, ARF6

Gene list: morphological
